GO term: positive regulation of SREBP signaling pathway
Species: Candida albicans SC5314
Database: Gene Ontology annotations
Description: Any process that activates or increases the frequency, rate or extent of the SREBP signaling pathway.
Identifier: GO:2000640
Synonyms: positive regulation of SREBP-mediated signaling pathway; positive regulation of SREBP-mediated signalling pathway
Parent terms: is a positive regulation of intracellular signal transduction; is a regulation of SREBP signaling pathway
Regulates: positively regulates SREBP signaling pathway
Aspect: biological process
Evidence codes: IBA biological aspect of ancestor; IEA electronic annotation

Genes annotated directly (2):
- CAALFM_C202930CA (uncharacterized protein): involved in, IBA
- RPS23A (40S ribosomal protein uS12): acts upstream of or within, IEA
